Organism: Homo sapiens
Source: Enrichr library GO Biological Process 2026
Set type: genes annotated to a Gene Ontology biological process
Resource: http://www.geneontology.org/

Genes (73):
ATP2B1, RYR2, CALM1, CACNA1H, FOXN4, ATP2A2, SLC8A3, CAMK2D, ATP2A1, CACNA1C, DMPK, DES, CORIN, ANK2, SCN4B, KCNE5, SLC8A1, SMAD7, TMIGD3, KCND3, GSK3A, DSG2, KCNIP2, CHRM2, CELF2,
TBX2, ABCC9, KCNJ12, CALM3, CAV3, HRC, BMP10, S100A1, KCNIP1, TPM1, PDE4D, MYH6, CYP2J2, KCNQ1, SLC4A3, TMEM65, PLN, HSPB7, ATP2B4, ATP2A3, SPTBN4, ADORA3, NOS1, SLC8A2, RNF207,
HCN4, SCN10A, SCN2B, GJA5, ATP2B3, TNNT2, NKX2-5, PRKACA, TRPC1, ACE2, CALM2, ATP2B2, KCND2, APELA, TGFB2, APLN, FXYD1, SCN1B, ATP1A2, AGT, TNNI3K, P2RX4, TH

Gene list: Regulation of Heart Contraction (GO:0008016)
